Organism: Arabidopsis thaliana
Source: Gene Ontology annotations
Aspect: biological process
Evidence codes: IBA biological aspect of ancestor; IEA electronic annotation

Genes annotated directly (1):
- SPT16 (global transcription factor C): involved in, IBA

Genes annotated directly: involved in, IEA (5):
HAG1, SPT42, AT1G63210, AT5G08565, GTB1

GO term: transcription elongation-coupled chromatin remodeling
A chromatin remodeling process that reestablishes the chromatin structure following the passage of RNA polymerase II during transcription elongation, thus preventing cryptic transcription initiation.
Identifier: GO:0140673
Synonyms: co-transcriptional chromatin reassembly; euchromatin maintenance during transcription elongation; maintenance of chromatin integrity during transcription elongation by RNAPII; maintenance of transcriptionally active chromatin during transcription elongation; transcription elongation coupled chromatin remodeling; transcriptional elongation-coupled chromatin remodeling
Parent terms: is a chromatin remodeling; part of transcription elongation by RNA polymerase II
